# 1700007B14Rik

Organism: Mus musculus
Source: miEAA, miRTarBase mature

microRNAs (1):
- mmu-miR-7b-5p
